# Rxra (retinoid X receptor alpha)

Organism: Mus musculus
Source: DoRothEA
Confidence scale: A (highest, curated) to E (lowest, predicted from motifs or co-expression)

Confidence A, negative mode of regulation (1):
- Abcc3 (ATP-binding cassette, sub-family C member 3)

Confidence A, positive mode of regulation (10):
- Abcb11 (ATP-binding cassette, sub-family B member 11)
- Cpt1b (carnitine palmitoyltransferase 1b, muscle)
- Cxcr5 (C-X-C motif chemokine receptor 5)
- Cyp7a1 (cytochrome P450, family 7, subfamily a, polypeptide 1)
- Hnf1a (HNF1 homeobox A)
- Hsd17b2 (hydroxysteroid (17-beta) dehydrogenase 2)
- Nol7 (nucleolar protein 7)
- Nr1h3 (nuclear receptor subfamily 1, group H, member 3)
- Pld1 (phospholipase D1)
- Srebf1 (sterol regulatory element binding transcription factor 1)
